Disease: obesity (part 1 of 2)
Species: Mus musculus
Database: Rat Genome Database disease ontology annotations
Description: An overnutrition that is characterized by excess body fat, traditionally defined as an elevated ratio of weight to height (specifically 30 kilograms per meter squared), has material basis in a multifactorial etiology related to excess nutrition intake, decreased caloric utilization, and genetic susceptibility, and possibly medications and certain disorders of metabolism, endocrine function, and mental illness.
Identifier: DOID:9970
Synonyms: obesity disorder
Parent terms: is a overnutrition; is a Overweight
Child terms with annotated genes: Borjeson-Forssman-Lehmann syndrome (1); early-onset obesity, adrenal insufficiency, and red hair (1); MEHMO syndrome (1); Wilson-Turner syndrome (2); Clark-Baraitser syndrome (2); Cohen syndrome (2); proprotein convertase 1/3 deficiency (1); morbid obesity (35); Prader-Willi syndrome (9); DEVELOPMENTAL DELAY, INTELLECTUAL DISABILITY, OBESITY, AND DYSMORPHIC FEATURES (2); Pediatric Obesity (12); CHOPS Syndrome (1); MORM Syndrome (1); Abdominal Obesity (26); SPASTIC PARAPLEGIA, INTELLECTUAL DISABILITY, NYSTAGMUS, AND OBESITY (3); Obesity, Hyperphagia, and Developmental Delay (1); Retinal Dystrophy and Obesity (1)
Evidence codes: EXP inferred from experiment; IAGP association of genotype and phenotype; IDA direct assay; IEP expression pattern; IGI genetic interaction; IMP mutant phenotype; ISO sequence orthology; TAS traceable author statement

Genes annotated directly (752):
- Fos: ISO from CTD PMID:27071101
- Neurod1: ISO PMID:15979049
- Pdx1: ISO PMID:15979049; ISO from ClinVar PMID:25741868
- Mpo: ISO from ClinVar PMID:15108282
- Cdk4: susceptibility, ISO PMID:19634152
- Pcsk1n: IEP PMID:11680901; ISO PMID:15012590
- Ren1: ISO PMID:22648117
- Man1b1: ISO from ClinVar PMID:24566669
- Cd40lg: IMP PMID:21817098; ISO PMID:20660932
- Tnfrsf1b: ISO from CTD PMID:11782876
- H3f3b: ISO from ClinVar PMID:33268356
- Kctd15: ISO from CTD PMID:19079261
- Sirt3: ISO PMID:21901160; ISO from CTD PMID:23956348
- Suclg2: ISO from CTD PMID:20882379
- Gnas (GNAS complex locus): ISO from ClinVar PMID:10980525; ISO from CTD PMID:17062894; ISO PMID:17062894
- Cycs: ISO from CTD PMID:16317704
- Apoc2: ISO PMID:9002300
- Npy5r: ISO from CTD PMID:10849579; ISO from GAD PMID:15118671; ISO PMID:17447163; 1 more | susceptibility, ISO PMID:10849579
- Nhlh2: ISO from CTD PMID:20808804
- Cckar: ISO PMID:9192855; ISO PMID:9530226
- Ift57: ISO from ClinVar PMID:25741868
- Igfbp2: ISO PMID:17259371; ISO PMID:17426323; ISO from CTD PMID:22537059
- Mkks: IAGP from MouseDO; ISO PMID:10973251
- Tfrc: ISO from CTD PMID:17062801
- Elovl6 (ELOVL fatty acid elongase 6): IEP PMID:31988048
- Plat: ISO PMID:12818410
- Hp: IEP PMID:11807829; ISO PMID:15181041; ISO PMID:17161237 | treatment, ISO PMID:19917068
- Nrxn1: ISO from ClinVar PMID:25741868
- Slc16a7: ISO from CTD PMID:20882379
- Foxc2: ISO PMID:15601967
- Ccdc78: ISO from ClinVar PMID:25741868
- Slc22a2: ISO from CTD PMID:27401566
- Asxl2: ISO from ClinVar PMID:27693232
- Wdr19: ISO from ClinVar PMID:23683095
- Ppm1l: ISO from CTD PMID:18344982
- Nqo1: ISO from CTD PMID:17405841
- Cst3: ISO PMID:18374694; ISO PMID:18946178
- Nsd1: ISO from ClinVar PMID:15942875
- Il7: ISO from CTD PMID:20376352
- Got2: ISO PMID:23743348
- Aoc3: ISO PMID:17977742
- Cers1: IEP PMID:30605666
- Slc9a3: ISO PMID:16757903
- Nudc: ISO from ClinVar PMID:11136233
- Bad: ISO PMID:18070754
- Insr: susceptibility, ISO PMID:40132274
- Slc6a6: ISO from ClinVar PMID:25741868
- Mir21a: ISO from CTD PMID:23954404
- Prl: ISO PMID:8388614
- Aldh6a1: ISO from CTD PMID:20882379
- C3: treatment, ISO PMID:23118029
- Adra2a: ISO from GAD PMID:15118671
- Slc6a3: susceptibility, ISO PMID:12490667
- Crhr1: ISO PMID:14724656
- Tub: IAGP from MouseDO | susceptibility, IAGP PMID:8612280
- Sts: ISO from CTD PMID:24497646
- Kcnh2: ISO from ClinVar PMID:25741868
- Fabp3: ISO PMID:17515913
- Bnip3: ISO PMID:18070754
- Ctla4: ISO from ClinVar PMID:27908448
- Slc6a14: susceptibility, ISO PMID:15331564
- Ager (advanced glycosylation end product-specific receptor): IMP PMID:23046363; ISO PMID:22761461
- Kcnq1: ISO from ClinVar PMID:15466642
- Plec: ISO from ClinVar PMID:25741868
- Serpinf1: ISO PMID:17491674; ISO PMID:24424059
- Fancc: IMP PMID:22482891
- Crp: ISO PMID:20660932; ISO from CTD PMID:24042701 | disease progression, ISO PMID:25612518
- Ep300: ISO from CTD PMID:26441656
- Lepr: IAGP from MouseDO; IEP PMID:20592105; IEP PMID:24785100; 14 more | disease progression, ISO PMID:27465994 | susceptibility, ISO PMID:18204169 | treatment, IMP PMID:16284652
- Gsta4: IEP PMID:20150287
- Ift74: ISO from ClinVar PMID:25741868
- Sat1: ISO from CTD PMID:20882379
- Prss12: ISO from ClinVar PMID:25741868
- Ces1d: ISO from CTD PMID:20975297
- Atm: ISO from ClinVar PMID:17344846
- B2m: ISO PMID:15517379
- Gip: ISO PMID:18063845; ISO PMID:19375579; ISO PMID:3546047
- Togaram1: ISO from ClinVar PMID:32453716
- Ehd1: ISO PMID:21365757
- Mapt: ISO PMID:25257559
- Iqsec2: ISO from ClinVar PMID:21686261
- Drp2: ISO from ClinVar PMID:25741868
- Zc3h10: ISO from CTD PMID:31775033
- Zmynd11: ISO from ClinVar PMID:25741868
- Th: resistance, ISO PMID:16251897
- Negr1: ISO from CTD PMID:19079261
- Uqcrc2: ISO from CTD PMID:20882379
- Ppargc1b: ISO from CTD PMID:30738174 | resistance, ISO PMID:15863669
- Psmd12: ISO from ClinVar PMID:25741868
- Abca1: disease progression, ISO PMID:25612518 | susceptibility, ISO PMID:17287470
- Prkg1: ISO PMID:23454089
- Sftpa1: ISO PMID:15136884
- Icam1: ISO from CTD PMID:11782876; ISO PMID:20004360; ISO PMID:20973827
- Bambi: IEP PMID:22187378
- Mtor: ISO PMID:25807795
- Edn1: ISO PMID:17444275
- Efnb1: ISO from CTD PMID:24098442
- Adm: ISO PMID:16793965
- Bdnf: ISO PMID:17151862; ISO PMID:33145279
- Acly: ISO from CTD PMID:20882379
- Naa15: ISO from ClinVar PMID:25741868
- Nr3c1: ISO from GAD PMID:15118671; ISO PMID:18246526; ISO PMID:20723946
- Dicer1: ISO from ClinVar PMID:25741868
- Dpf2: ISO from ClinVar PMID:25741868
- Thbs1: ISO PMID:24086512
- Apob: IEP PMID:19592617; ISO from GAD PMID:15118671
- Ahr: ISO from CTD PMID:27020609
- Bche: ISO from CTD PMID:18452903
- Agrp: ISO from CTD; ISO from OMIM; ISO PMID:11344185; 5 more
- Sh2b1: ISO from CTD PMID:19079261; ISO from ClinVar PMID:23160192
- Trio: ISO from ClinVar PMID:25741868
- Rapgef3: ISO from CTD PMID:29273807
- Tmem18: ISO from CTD PMID:19079261; ISO PMID:21779089 | susceptibility, ISO PMID:20380707; ISO PMID:21952719; ISO PMID:28957450
- Foxa2: IAGP PMID:12865419
- Fto: ISO from CTD PMID:17496892; ISO PMID:21919686; ISO PMID:23111453; 5 more | severity, ISO PMID:31801409
- Dmd: ISO from ClinVar PMID:28492532
- Gas7: ISO from CTD PMID:19270708
- Alox12: IMP PMID:18780776; ISO PMID:20978234
- Dscam: ISO from ClinVar PMID:28191889
- Ntrk1: ISO from ClinVar PMID:25741868
- Cdkn1b: IEP PMID:23357529
- Trpv1: ISO from CTD PMID:17347480
- Jak2: ISO PMID:14630696; ISO PMID:23397595
- Ins2: ISO from CTD PMID:11528401
- Mrpl3 (mitochondrial ribosomal protein L3): ISO from ClinVar PMID:28492532
- Gata4: ISO from ClinVar PMID:28492532
- Inpp5e: IEP PMID:23349329; ISO from CTD PMID:19668215 | treatment, ISO PMID:23349329
- Tlr2: IMP PMID:18787058
- Bicd2 (BICD cargo adaptor 2): ISO from ClinVar PMID:25741868
- Gh: ISO from CTD PMID:8923850
- Col3a1: ISO PMID:28746409
- Vldlr: ISO from CTD PMID:20975297 | susceptibility, IAGP PMID:11557677
- Amh: ISO PMID:17109858
- Arl13b: IEP PMID:22581473
- Slc25a13: ISO from ClinVar PMID:11153906
- Drd4: ISO from GAD PMID:15118671; ISO PMID:20810614
- Fxn (frataxin): IMP PMID:17404227
- Rbp4 (retinol binding protein 4, plasma): ISO PMID:18401839 | ameliorates, IEP PMID:21585349 | disease progression, ISO PMID:17292720
- Prmt7: ISO from ClinVar PMID:25741868
- Mgrn1: IAGP PMID:16638826
- Flcn: ISO from ClinVar PMID:15852235
- Gnb3: ISO from CTD PMID:15961981
- Inppl1: ISO PMID:15220217
- Nav3: ISO from ClinVar PMID:25741868
- Myo7a: ISO from ClinVar PMID:16470552
- Clcn6: ISO from ClinVar PMID:25741868
- Prlhr (prolactin releasing hormone receptor): ISO PMID:15854142
- Vgf: ISO from CTD PMID:12177191
- Gapdh: treatment, ISO PMID:27987997
- Fscn2: ISO from ClinVar PMID:28492532
- Scaper: ISO from ClinVar PMID:25741868
- Aldh18a1: ISO from ClinVar PMID:28492532
- Otc: ISO PMID:1330956
- Atpaf1: ISO from CTD PMID:20882379
- Fabp1: IAGP PMID:17058218
- Ctf1: ISO from CTD PMID:21803294
- Cyp27b1: susceptibility, ISO PMID:17223345
- Aqp7: ISO from CTD PMID:16325777
- Cdo1: IEP PMID:16627576
- Ak1: ISO PMID:15855311
- Acp5: ISO from CTD PMID:20882379
- Vhl: ISO PMID:31321740
- Shank3: ISO from ClinVar PMID:25188300
- mt-Nd1: ISO PMID:16060290
- Zbtb7b: ISO from CTD PMID:29273807
- Etfdh: ISO from CTD PMID:20882379
- Ech1: treatment, IDA PMID:31961704
- Egfr: IEP PMID:3624263
- Hspa1b: ISO PMID:11319647
- Stxbp1: ISO from ClinVar PMID:20887364
- Nod2: ISO from ClinVar PMID:11385576
- Ube2a: ISO from ClinVar PMID:25741868
- Hrh3 (histamine receptor H3): ISO PMID:17189541
- Rxra: susceptibility, IAGP PMID:15936932
- Nrf1: treatment, ISO PMID:33310031
- Adrb1 (adrenergic receptor, beta 1): ISO from CTD PMID:12032746
- Hgf: ISO PMID:12706940
- Lipc (lipase C, hepatic type): ISO PMID:11544558; ISO PMID:12843191
- Cxcr4 (C-X-C motif chemokine receptor 4): IMP PMID:25016030
- Adamts2: ISO from ClinVar PMID:28492532
- Retn: IMP PMID:11201732; ISO PMID:17598818; ISO PMID:22816026
- Cacna1e: ISO from ClinVar PMID:30343943
- Apod: ISO PMID:7913935
- Nos2: IEP PMID:21896669; ISO PMID:18098375
- Ace: ISO PMID:19361967
- Gpx1: ISO from CTD PMID:15184668 | treatment, ISO PMID:30298849
- Plin1: ISO from CTD PMID:15001633 | susceptibility, IMP PMID:11371650; ISO PMID:15985482
- Mogs: ISO from ClinVar PMID:25741868
- Oca2: ISO from ClinVar PMID:12713581
- Pon2: ISO PMID:21365757
- Nmb: ISO PMID:11194934 | susceptibility, ISO PMID:15585758
- Sftpb: ISO PMID:15136884
- Psmb9: ISO from ClinVar PMID:25741868
- Pold1: ISO from ClinVar PMID:28492532
- Vcam1: IEP PMID:19260948
- Ppia (peptidylprolyl isomerase A): ISO PMID:32496587
- Rlim: ISO from ClinVar PMID:25741868
- Hcrt: IEP PMID:12560202; ISO from CTD PMID:27071101
- Myh10: ISO from ClinVar PMID:25741868
- Zfp169: ISO from CTD PMID:29273807
- Npy1r: IAGP from MouseDO; ISO PMID:17447163; ISO from CTD PMID:20975297 | susceptibility, IAGP PMID:9861026
- Ptgs2: IEP PMID:21978752; ISO from CTD PMID:21156398
- Cartpt: ISO from CTD; ISO PMID:11522684; ISO from ClinVar PMID:25741868; 1 more | susceptibility, ISO from OMIM
- Mrtfb: ISO from ClinVar PMID:37013900
- Pcsk1: IAGP from MouseDO; ISO PMID:15189116; ISO from CTD PMID:18604207; 1 more
- Brs3: IMP PMID:9367152
- Il18: IMP PMID:16732281 | treatment, ISO PMID:20490358
- Alox5ap: IEP PMID:17379835; ISO PMID:19596146
- Il10 (interleukin 10): ISO PMID:18787467; ISO PMID:28843383
- Fasl: ISO from ClinVar PMID:28492532
- Echs1: ISO from CTD PMID:20882379; ISO from ClinVar PMID:25741868
- Agap2: IMP PMID:20068140
- Apoa1 (apolipoprotein A-I): IEP PMID:9933608; ISO PMID:12725089
- Adarb1: ISO PMID:17567573
- Kcnma1: ISO from CTD PMID:27605626
- Apcdd1: ISO from CTD PMID:28242765
- Dcn (decorin): IEP PMID:17244723
- Ccl5: ISO PMID:18469848
- Rhag: ISO from ClinVar PMID:10467273
- Tcf20: ISO from ClinVar PMID:25741868
- Sorbs1: ISO PMID:11532984
- Prkcd: ISO PMID:11478406
- Ctsc: ISO PMID:3705543
- Ppm1d: ISO from ClinVar PMID:25741868
- Cdkn2a: ISO PMID:22194422
- Canx: ISO PMID:18567819
- Ahdc1: ISO from ClinVar PMID:25741868
- Fat1: ISO from ClinVar PMID:28492532
- Cnksr2: ISO from ClinVar PMID:25741868
- B4galt7 (beta-1,4-galactosyltransferase 7): ISO from ClinVar PMID:28492532
- Igf2: ISO from CTD PMID:11528401
- Mecp2: ISO from ClinVar PMID:10508514
- Adora1: ISO PMID:16507638
- Cyp2e1: ISO PMID:17049493; ISO from CTD PMID:23954404
- Apoa4: ISO from GAD PMID:15118671
- Fasn (fatty acid synthase): ISO from CTD PMID:20882379; ISO PMID:21840420
- Mbl2: ISO PMID:16955210
- Mbl1: IEP PMID:16955210
- Acox1: treatment, ISO PMID:30298849
- Slc6a8: ISO from ClinVar PMID:25741868
- Dnmt3a (DNA methyltransferase 3A): ISO from ClinVar PMID:25741868
- Ghsr: ISO PMID:16511600
- Xiap: ISO from ClinVar PMID:19398375
- Pik3r1 (phosphoinositide-3-kinase regulatory subunit 1): IDA PMID:9399964; ISO PMID:16123202
- Tfam: ISO PMID:21862610 | treatment, ISO PMID:33310031
- Itih4: ISO PMID:22134356
- Acacb: ISO from CTD PMID:20882379 | treatment, ISO PMID:33310031
- Scn5a: ISO from ClinVar PMID:20129283
- Reln: ISO from ClinVar PMID:25741868
- Hfe: ISO PMID:10705106
- Ptprf: ISO PMID:7666792; ISO PMID:7769120; ISO PMID:9218523
- Ash1l: ISO from ClinVar PMID:25741868
- Gfpt1: ISO PMID:11118009; ISO from CTD PMID:20882379
- Alms1: IAGP from MouseDO; ISO from ClinVar PMID:11941369
- Kdm3a: IAGP from MouseDO; IMP PMID:19875498
- Psmg2: ISO from ClinVar PMID:28492532
- Robo1: ISO from ClinVar PMID:25741868
- Samd9l: ISO from ClinVar PMID:28492532
- Tmem67: ISO from ClinVar PMID:18414213
- Cs: ISO from CTD PMID:20882379
- Ghrl: ISO from CTD; ISO PMID:23900445 | susceptibility, ISO from OMIM
- Cd36: IMP PMID:22615812; ISO PMID:20435456; ISO PMID:23743348; 1 more
- Galp: ISO PMID:15256810
- Pik3r2: ISO from ClinVar PMID:28492532
- Igfbp6: ISO PMID:15889232
- Med13: ISO from ClinVar PMID:25741868
- Sin3a: ISO from ClinVar PMID:28492532
- Ang: IEP PMID:22748184
- Cast: ISO from ClinVar PMID:18604207; ISO from ClinVar PMID:25741868
- Pdp1: ISO PMID:15897476
- Stat3: ISO PMID:23397595; ISO PMID:23900445
- Atp5f1b: treatment, ISO PMID:26880535
- Tlr4: IAGP PMID:19144836; ISO PMID:19144836 | susceptibility, IAGP PMID:17053832
- Ucn: treatment, IDA PMID:17932219
- Hmox1: ISO from CTD PMID:18334666
- Cyp26b1: ISO from CTD PMID:20882379
- Abcb11: IDA PMID:21726512
- Ppara: ISO from CTD PMID:11089532 | treatment, ISO PMID:33310031
- Wnt10b: IMP PMID:17578883; ISO PMID:16477437
- Crb2: ISO from ClinVar PMID:15851977
- Slc6a1: IMP PMID:11191352; ISO from ClinVar PMID:28492532
- Stat1: ISO from ClinVar PMID:28492532
- App: treatment, ISO PMID:19672057
- Acp1: ISO PMID:9198310 | severity, ISO PMID:2373509
- Ryr2: ISO from ClinVar PMID:12459180
- Adgrg1: ISO from ClinVar PMID:18414213
- Rspo1: ISO PMID:30649980
- Cacna1a (calcium channel, voltage-dependent, P/Q type, alpha 1A subunit): ISO from ClinVar PMID:11439943
- Cebpa: ISO from ClinVar PMID:14726504; ISO from CTD PMID:28242765
- Xdh: treatment, ISO PMID:7616299
- Hmgb2: ISO from CTD PMID:20882379
- Sim1: IAGP from MouseDO; ISO PMID:10587584; ISO from ClinVar PMID:16924270
- Tsc2: ISO from ClinVar PMID:18792920
- Cltc: ISO from ClinVar PMID:25741868
- Esr1: IMP PMID:11095962; ISO from CTD PMID:20667977; ISO PMID:22230815
- Rarres2: ISO PMID:30873215; ISO PMID:31284705
- Serpine1: ISO from CTD PMID:23819014
- Timp1: ISO PMID:17512313
- Rab21: ISO from CTD PMID:29273807
- Selp (selectin, platelet): ISO PMID:19228864
- Lrrc7: ISO from ClinVar PMID:25741868
- Gal: ISO PMID:11220530
- Hk1: ISO PMID:131232 | susceptibility, ISO PMID:12524468
- Comt: susceptibility, ISO PMID:17497175
- Capn3: ISO from ClinVar PMID:14981715
- Pparg: IEP PMID:18427128; ISO from OMIM; ISO from ClinVar PMID:10381354; 5 more | susceptibility, ISO PMID:18683148 | treatment, ISO PMID:30298849
- mt-Co1: ISO from ClinVar PMID:15647368
- Whrn: ISO from ClinVar PMID:21569298
- Crhbp: ISO PMID:10600923
- Agtr2: IAGP PMID:15793237
- Pmch: IDA PMID:12453827; ISO from CTD PMID:12355323; ISO PMID:15363890
- Col9a1: ISO from ClinVar PMID:28492532
- Ctnnb1: ISO from ClinVar PMID:23033978
- Hmga2: IDA PMID:10742101
- Cnr1: IMP PMID:19530697; ISO PMID:17405839; ISO from CTD PMID:18722357; 2 more
- Cadm2: ISO PMID:31341224
- Il15: ISO PMID:18697873
- Abcg8 (ATP binding cassette subfamily G member 8): ISO PMID:15331430
- Akr1c6: ISO PMID:15494612
- Myod1: ISO PMID:18508911; ISO PMID:22349736
- Pcdh19: ISO from ClinVar PMID:21053371
- Atp5f1d: treatment, ISO PMID:27874268
- Nlrp3: ISO from ClinVar PMID:11687797
- Adrb2: IGI PMID:12161655; ISO from GAD PMID:15118671; ISO from CTD PMID:15687340 | susceptibility, ISO PMID:17027833
- Sqle: IDA PMID:15556298
- Sucla2: ISO from CTD PMID:20882379
- Dync1h1: ISO from ClinVar PMID:25741868
- Chek2: ISO from ClinVar PMID:10617473
- Phip: ISO from ClinVar PMID:16199547
- Azgp1: IEP PMID:19934249; ISO PMID:19934249; ISO PMID:21136593; 1 more
- Hmgcs1: ISO PMID:1685984
- Sdc3: ISO from CTD; ISO from ClinVar; ISO from OMIM
- Gnb1: ISO from ClinVar PMID:25741868
- Ncoa3: ISO PMID:14557830
- Gck: ISO from ClinVar PMID:19884385; ISO PMID:21239437
- Cox8b: ISO PMID:16027000
- Fggy: ISO from CTD PMID:29220483
- Nnt: ISO PMID:25761734
- Zfr2: ISO from CTD PMID:29273807
- Glrx: ISO PMID:23404913
- Tbc1d1: ISO from CTD PMID:16893906
- Ppargc1a: ISO PMID:22401878 | treatment, IDA PMID:23180161; ISO PMID:23256146; ISO PMID:33310031
- Lama1: ISO from ClinVar PMID:25741868
- Ctss: ISO from CTD PMID:21156398
- Ehmt1 (euchromatic histone methyltransferase 1): ISO from ClinVar PMID:19264732
- Cd68: ISO from CTD PMID:29035695
- Mfn2: ISO PMID:12598526; ISO PMID:25336449; ISO from ClinVar PMID:28492532
- Igfbp3: ISO PMID:22067319
- Ung: ISO from ClinVar PMID:17029639
- Aldh1l1: ISO from CTD PMID:20882379
- Enpp1: ISO from CTD; ISO from ClinVar PMID:10480624; ISO from ClinVar PMID:12881724; 1 more | susceptibility, ISO from OMIM
- Bcl2: ISO PMID:18202171
- Wnt3a (WNT family member 3A): ISO from CTD PMID:28242765
- Apoa2: IEP PMID:9933608; ISO PMID:9002300
- Pfkfb3: ISO from CTD PMID:20882379
- Sirt6: ISO PMID:24135502
- Deaf1: ISO from ClinVar PMID:25741868
- Tsc1 (TSC complex subunit 1): ISO PMID:25807795
- Nppb: ISO PMID:21959345; ISO PMID:24009719 | treatment, ISO PMID:33310031
- Dpyd: ISO from CTD PMID:20882379
- Pgr: ISO PMID:14557830
- Mapk1: ISO PMID:20074784
- Gls (glutaminase): ISO from ClinVar PMID:25741868
- Crtap: ISO from ClinVar PMID:16199547
- Kdm4b: ISO from ClinVar PMID:33232677
- Htr2c: ISO from CTD PMID:17702092 | susceptibility, ISO PMID:15048662; ISO PMID:17016522
- Igf1r: ISO PMID:11009458
- Ddit3: ISO from CTD PMID:26655953
- Wdr45: ISO from ClinVar PMID:23176820
- Sirt1: ISO PMID:24135502; ISO from CTD PMID:24184811
- Dip2c: ISO from ClinVar PMID:25741868
- Npy2r: ISO PMID:17019604; ISO PMID:17447163
- Atp4b: treatment, ISO PMID:25822172
- Fadd: ISO PMID:18202171
- Ywhae: ISO from ClinVar PMID:25741868
- Vdr: ISO from GAD PMID:15118671
- Tubb5: ISO from ClinVar PMID:25741868
- Pnpla3: ISO from ClinVar; ISO PMID:11431482
- Mir130b: ISO from CTD PMID:28242765
- Csnk2a1: ISO from ClinVar PMID:25741868
- Glul: ISO PMID:15481771; ISO from CTD PMID:20882379
- Akt2: IMP PMID:17923673; ISO PMID:12663464; ISO PMID:18508911
- Rere: ISO from ClinVar PMID:25741868
- Adrb3: IEP PMID:19373220; ISO from CTD; ISO from ClinVar PMID:25741868; 2 more | susceptibility, ISO from OMIM
- Hadh: ISO PMID:16088331; ISO from CTD PMID:20882379
- Scn8a: ISO from ClinVar PMID:23708187
- Ryr1: ISO from ClinVar PMID:25741868
- Bbs2: ISO from ClinVar PMID:11285252 | susceptibility, ISO PMID:17003356
- Mrtfa: ISO from ClinVar PMID:28492532
- Crebbp (CREB binding protein): ISO from ClinVar PMID:25741868
- Map2k1: ISO from ClinVar PMID:25741868
- Mir23b (microRNA 23b): ISO PMID:31321740
- Stk11: ISO PMID:16352671; ISO from ClinVar PMID:25741868
- Myog: ISO PMID:18508911
- Cav1 (caveolin 1, caveolae protein): ISO PMID:22492718
- Atp5mc2: IEP PMID:26709097
- Ksr2: ISO from ClinVar PMID:24209692
- Fanca: IMP PMID:22482891
- Nox4: treatment, ISO PMID:30298849
- Nfe2l2: IEP PMID:32102936; ISO PMID:32102936
- Mir23a: ISO PMID:31321740
- Slc22a3: ISO from CTD PMID:27401566
- Snapc4: ISO from ClinVar PMID:36965478
- Setd5: ISO from ClinVar PMID:28492532
- Kcna1: ISO from ClinVar PMID:28492532
- Cpe: IAGP from MouseDO; IAGP PMID:7663508; ISO from CTD PMID:15358678; 1 more
- Polg: ISO from ClinVar PMID:11555352
- Cox7c (cytochrome c oxidase subunit 7C): ISO from CTD PMID:20882379
- Gpx3: IEP PMID:18562625; ISO from CTD PMID:11328671; ISO PMID:19212806; 2 more | treatment, ISO PMID:31791316
- Serpina12: treatment, ISO PMID:16030142
- Col1a1: ISO from ClinVar PMID:16786509; ISO PMID:28746409
- Scnn1a: ISO PMID:18305093
- Nalcn: ISO from ClinVar PMID:25741868
- Kif4: ISO from ClinVar PMID:25741868
- Pik3cd: ISO from ClinVar PMID:28492532
- Irs1: ISO PMID:22982470; ISO from CTD PMID:23954404
- Acadm: ISO from ClinVar PMID:11346377; ISO from CTD PMID:20882379
- Klhl20: ISO from ClinVar PMID:25741868
- Pacs1 (phosphofurin acidic cluster sorting protein 1): ISO from CTD PMID:23563609; ISO from ClinVar PMID:28492532
- Gpam: ISO PMID:9032096
- Pde9a: treatment, IMP PMID:34618683
- Fabp2: ISO PMID:14981227 | onset, ISO PMID:15620432
- Brd2: IMP PMID:19883376
- F2: IDA PMID:23628972; ISO PMID:21210148; ISO from CTD PMID:22841818
- Hif1a: ISO PMID:31321740
- Lbp (lipopolysaccharide binding protein): ISO from CTD PMID:23349936 | treatment, ISO PMID:19917068
- Gabra6: ISO PMID:12080446
- Dnm1 (dynamin 1): ISO from ClinVar PMID:25741868
- Zfhx3: ISO from ClinVar PMID:25741868; ISO from CTD PMID:29273807
